Set: regulation of sensory perception
Species: Homo sapiens
Database: Harmonizome dataset GO Biological Process Annotations 2023
Description: Any process that modulates the frequency, rate or extent of sensory perception, the series of events required for an organism to receive a sensory stimulus, convert it to a molecular signal, and recognize and characterize the signal. (Gene Ontology, GO_0051931)
Link: http://amigo.geneontology.org/amigo/term/GO_0051931
Set type: biological process
Association: gene-biological process associations from curated gene annotations
Measurement: association by literature curation

Genes (13):
ACP3, CCL3, F2R, GPR171, MGLL, OPRPN, SCN11A, SMR3A, SMR3B, SPX, TMEM100, VIP, ZFHX2
